Set: mitotic domain
Species: Drosophila melanogaster
Database: FlyEnrichr library Anatomy GeneRIF
Set type: genes linked to the term through PubMed papers that mention both

Genes (15):
aPKC, BEAF-32, cnn, dlg1, E2f1, Fancm, foxo, gukh, Khc, mira, msps, pav, polo, SAK, Toll-6
